# CREB3 (cAMP responsive element binding protein 3)

Organism: Homo sapiens
Source: ChEA3 tissue library, innate immunity
Content: genes co-expressed with the factor in samples of this tissue

Co-expressed genes (300):
MAD2L1BP, CTNNBL1, SQOR, NANS, RP11-234B24.6, MRPL14, YJU2, FPGS, NFKBIE, TMEM208, STX5, PLGRKT, CIAO2B, TRADD, BST2, NECTIN2, THAP3, ZGPAT, MANBAL, TEN1, OGFR, C8orf76, MRPS24, SDHAF2, CDC26,
LIN37, NAPA, PDRG1, RILP, CINP, ADPRS, ATOX1, RHOC, ARID5A, SAP30BP, ORMDL2, MOB2, MED27, HLX, SLC25A28, RELB, IFT43, JOSD2, CCM2, SDF2L1, LCMT1, SPHK1, TSSC4, CHMP4B, C18ORF21,
CDC42EP2, DTX2, SNRNP35, SCN1B, MYDGF, LMAN2, PSMA6, COMMD7, RP11-134F2.8, PEX16, ACOX3, TMEM115, MRPL28, UBE2J2, EGLN2, SHFL, AC002398.9, MAD2L2, NFKBIB, ETHE1, DYNLT1, TOM1, PLEKHO1, TMEM234, SELENOO,
PTCHD3P1, LENG1, TRAPPC3, PBDC1, FBXL15, TMEM219, CHMP1A, C1orf54, RABAC1, PTGIR, IFI35, TRIP10, TNIP1, CHMP6, RPL36AL, UBL5, PPP3CC, METTL1, NBDY, C1orf122, TNIP2, APOL2, MICOS10, ACOT9, GPATCH3,
NDUFA11, IAH1, AIFM2, ZBTB17, AP5Z1, NINJ1, UPP1, ROMO1, EIF6, PSMD8, SERTAD1, MED10, PSMB3, NDUFB11, BLVRA, MPDU1, BAG1, VMA12, FUNDC2, BCL3, PEF1, FKBP2, EDF1, PSMC1, PML,
NOSIP, C2orf76, CCDC9, STAT5A, IKBKG, PPP4C, NDUFC2, INAFM1, RHOG, POMZP3, HSCB, NDUFA8, OSER1, RHBDD3, KRTCAP3, PQBP1, SMIM3, TICAM1, GSDMD, NDUFA13, SRP19, PHPT1, GMPPA, DNPEP, RAD9A,
PHF11, BIN3, BATF, SERTAD3, SIRT6, BRMS1, NFKB2, GSTO1, AP003419.11, UBE2S, DERL2, EHD1, ZNF784, TTC4, SMG9, TECRP1, GPAT4, EMC9, LMF2, MCRIP1, MRPS11, ATG4D, CTD-2192J16.22, VPS9D1, RAB4B,
AURKAIP1, MUL1, SMCO4, SNF8, WI2-1896O14.1, EMC6, C11orf68, ADA, UQCC4, IFI27L2, EMP3, RBCK1, STX4, PSENEN, KMO, PERM1, MMP24OS, C6orf47, COX17, ADRM1, SGF29, CD2BP2, COXFA4L3, TMEM222, E4F1,
DAD1, CTD-2510F5.6, PARP12, ICAM1, COMMD5, RTP4, SMIM12, STAT4, CCDC167, ADIRF, PSMB7, VKORC1, MRPL53, MRPL54, PLAUR, ARFRP1, ISG20, MSRA, ELMO3, SELENOK, RFXANK, NMRK1, TRAPPC6A, PSMD4, COASY,
RBM42, PRR5, MVP, TRAPPC2B, RELA, IL4I1, COX6B1, RP11-435I10.4, RNF31, SSNA1, TRAPPC1, UFD1, RP11-756A22.7, GGN, CARD16, CPTP, FBXL8, GNG5, EPOP, APOL1, NEURL3, MGMT, DHRSX, KCNN4, IL15RA,
TMEM50A, SLC2A6, BCL2A1, ETV3L, FO538757.1, TNFAIP8, SPRYD3, MRPL32, CD40, TMEM63B, NDUFA6, SERF2, FBXO6, PYM1, TYMP, FRG1CP, UQCRFS1, CCDC71L, RP11-397E7.4, RPL26L1, PRXL2C, CDK9, USE1, PDCD5, MOV10,
DRAP1, DOLK, BUD31, CLIC1, RHCG, MRPL41, CCL3, SURF1, LAMTOR2, POLR2L, ARSA, IL1RN, GFER, ARL2, ISG15, SCO2, ZBTB42, MRPL27, METRNL, BLOC1S1, DAPK3, NDUFA9, ADORA2A, MSC, RP11-574K11.31
